DMS273
Homo sapiens, Harmonizome dataset CCLE Cell Line Gene Mutation Profiles

disease: carcinoma, small cell (Cell Line Ontology, CLO_0002797)

Set type: cell line
Association: gene-cell line associations by mutation of gene in cell line
Measurement: gene mutation by hybrid capture sequencing

Genes (116):
ACACA, ACACB, ADAM17, ADAM28, ADGRG4, AGAP2, AKAP12, ARHGEF10, ATM, AURKC, BCL11A, BCL2L11, BCR, BRCA1, BTG1, CASK, CDK11B, CEP43, CLTCL1, CNTN5, CNTN6, COQ8A, CREB3L2, CSMD3, CTBP2,
CTNNA2, CXCL12, DNAH8, DRD2, DST, DYRK1A, ELF4, EP300, EPHA5, EPHA6, EPS15, FLI1, FLT4, FMN2, FN1, GRIA3, GRIN2A, GUCY2C, GUCY2F, HIF1A, HIPK1, HNF1A, HSPB8, ILK, ITIH6,
KLK7, KTN1, LAMA1, LRP1B, LRP2, LRRC7, MAGEB16, MAML2, MAML3, MAP3K1, MAP3K14, MAPKAPK3, MCF2, MCM3AP-AS1, MECOM, MET, MFSD2A, MYH9, NCAM1, NDE1, NFIA, NFKBIA, NOTCH4, NPM1, NPR1,
NRK, PAX3, PDE4DIP, PDGFRA, PGR, PHIP, PIK3C2G, PIK3CG, PMS1, PRG4, PRKDC, PTEN, PTPN22, RB1, RECQL4, RPS6KA5, RPS6KL1, SACS, SLC6A8, SORL1, SP140, STK31, STK32A, STK39, SULF1,
TCF21, TENM1, THRAP3, TMEM123, TMEM200A, TNRC6B, TP53, TPO, TRIM28, TRIM37, TRPS1, TTN, ULK4, VEGFC, VPS13B, WNK3
